GO term: glutaminyl-tRNA aminoacylation
Species: Mus musculus
Database: Gene Ontology annotations
Description: The process of coupling glutamine to glutaminyl-tRNA, catalyzed by glutaminyl-tRNA synthetase. The glutaminyl-tRNA synthetase is a class-I synthetase. The activated amino acid is transferred to the 2'-OH group of a glutamine-accetping tRNA. The 2'-O-aminoacyl-tRNA will ultimately migrate to the 3' position via transesterification.
Identifier: GO:0006425
Parent terms: is a tRNA aminoacylation for protein translation
Aspect: biological process
Evidence codes: IBA biological aspect of ancestor; IEA electronic annotation; ISO sequence orthology; ISS sequence or structural similarity

Genes annotated directly (2):
- Lars1 (leucyl-tRNA synthetase 1): involved in, IEA; ISO
- Qars1 (glutaminyl-tRNA synthetase 1): involved in, IEA; ISS; IBA; ISO
